CHORIOCARCINOMA CELL
Homo sapiens, Enrichr library TISSUES Curated 2025

Set type: genes or proteins expressed in a tissue or cell type
Resource: https://tissues.jensenlab.org/Search

Genes (32):
ALPG, ARPC4-TTLL3, BYSL, CCDC120, CLPTM1, CNOT1, CTU2, CYP11A1, DEAF1, FAM110A, FBH1, FBXO31, FERMT2, FOCAD, HAUS1, HAUS4, HIF1A, HTATSF1, MAU2, MCM8, MICALL1, PDGFB, RADX, RTCB, SFT2D1,
SHC1, SIGMAR1, SLC1A5, SLC23A1, SLC35A5, XPO6, ZDHHC24
